Organism: Mus musculus (genes given as human orthologs)
Source: Harmonizome dataset Allen Brain Atlas Adult Mouse Brain Tissue Gene Expression Profiles (part 2 of 2)
Set type: tissue
Association: gene-tissue associations by differential expression of gene across tissues
Measurement: gene expression by in situ hybridization

Low expression, continued:
RNPEP, USP49, CCT7, DHRS7C, NEDD9, XPR1, KCNB2, ASL, PSMB1, GPR82, TP53BP1, PKMYT1, TJP1, SYT17, BECN1, RTL8B, SART3, PLD3, ZNF839, SEC61A2, PBDC1, OGA, PAXX, RGS17, RNF10,
PRSS50, TM7SF3, RAG1, CHMP4C, DMXL2, UBE2E3, ACLY, FAM50A, COPG2, WDR35, GDPD3, APC2, DYNLRB1, CACNB1, EVL, PLIN2, ACTB, FARSA, SAMHD1, MOSPD3, TPD52L2, SRP72, MAP6, ABCB11, KLHL2,
NR2C1, GRN, MRM2, MRPS9, ARFGEF1, PIP4P1, AKAP6, COA3, CAMTA1, ZBTB1, IDS, BMPR2, EVC, IL1RN, CAPN7, THRA, TRIM2, COPS6, PACC1, CEBPA, TRIM36, CNTNAP4, RCAN2, RDX, APBB1,
PHF12, SIPA1L2, HACD2, TM9SF3, NRSN1, DBN1, NFRKB, SLC13A5, AGPAT4, MFN2, DHX9, POLR2F, TUBGCP3, CCDC124, FBXO25, ABHD10, IDH1, SPINT4, RGS2, TCF3, CPXM1, MUM1, EZH1, RBBP9, TDRD7,
ABCF2, CENPB, TSPO2, ARMC6, FGF4, VPS33B, VPS29, ACTR10, ZNF655, NR2E1, TAF15, ARL1, SREK1, PPP1R16A, NYAP1, NME1, KCNG2, LOC728392, LRRC19, WEE1, SLFN5, UCHL3, PSMB4, ULK3, LYZL6,
CRACDL, NSMF, PTPRN, HSF2BP, RBM45, TTC39A, NPB, TYR, KCNQ3, DCP1B, ZNF341, PAIP2, UHRF2, GMNN, BBS5, PNMA5, STX16, ZNF804B, METTL9, RASA1, TMEM40, B3GALT1, JDP2, USP20, MCUB,
LRP3, PCDH19, PTGES3, DICER1, SLC35B4, TCTN3, GGCX, HS6ST3, ATXN7L3, RPS23, CERS5, SLF1, PRKAR1A, PLD4, TMX4, VN1R4, HMX1, ABCC5, METTL27, HPRT1, AP1S1, GSPT2, PAPSS1, TOR1AIP2, SIGIRR,
CCNC, ZCCHC12, COLEC11, CDADC1, ATG2B, CYRIB, MAN2C1, HNF1A, POT1, LCA5, GREM2, ADH5, CRELD1, PCSK1N, AK5, SCG5, LENG1, ZFYVE21, KCNJ2, EPS15, TMEM126A, ADGRL1, POLR2M, OGFOD2, KCNH7,
PAMR1, JMY, PLCD3, RPL15, KMT2B, SEC11A, TMEFF1, LIN7B, FAM174A, ADAM15, ELP5, HSF4, R3HDM4, PNLIP, TRERF1, SSR2, PJA1, ERICH1, NSDHL, FLII, GPANK1, PHF24, SLC17A8, PPP1R35, TTC1,
SRSF1, CAPN6, TBC1D24, ABHD12, PRPF3, RPS6, GAN, GBX1, CHUK, RECQL5, PRICKLE1, SEMA3C, RHAG, MARCKSL1, RBAK, TMEM79, FARSB, UTS2, AKT3, BCR, KCNB1, SERPINE2, SENP7, FTO, TSPAN13,
CBLN2, TM4SF5, SLC4A3, KIF1A, YLPM1, PSMA6, ZNF569, C6orf118, HDGFL2, SF3B2, RNF111, BPIFB6, MMP17, ASB1, CPNE4, SMNDC1, EIF4G3, YJU2B, CHRNB1, IGBP1, CDK4, MID2, PSMG1, CCDC90B, CHD5,
ACAD9, MCMDC2, STAU2, NME5, GABRR2, UBE3A, GABARAP, FCHO1, ZNF365, PDE7A, AGL, CIB2, COL24A1, FER1L5, ADCK5, ESD, ZNF771, LRP12, TRMT1, TUBB3, MTNAP1, TMEM175, RAB3C, TJAP1, CACNG8,
EMID1, RAD51B, TCERG1L, GART, CDK14, CHKA, TMEM39A, MTF2, PLXNA2, TNFRSF11A, IQCJ, MEIS3, PCDH11X, DEDD, BEGAIN, ENC1, ADGRA1, FSTL5, PRKAR1B, ESYT3, NFATC3, CADM2, SEZ6L2, CNTNAP1, DCTN3,
C8orf34, CACNA2D1, GSK3B, ZNF280C, DNTTIP1, MS4A8, SLC25A27, MAPT, ARL6IP1, PTP4A1, H2AZ1, ELP3, ARFGEF2, AMIGO1, BCORL1, ASIC3, SLC25A51, NUP160, MGRN1, PMPCA, ENTPD8, FUBP3, PDLIM5, ARL10, AGK,
NDUFB10, CHRM3, RPL7A, UBQLN2, PIP5KL1, BIRC6, EVX1, LEPROTL1, ATOSB, DR1, POLR1H, RAD18, RTN4, TARBP2, LBH, BSG, PGAP4, ITPR3, CCDC184, CTNNBIP1, RUNX2, NECTIN2, SPATA9, OSBPL11, FDPS,
GNG7, BRD1, ASNSD1, MEMO1, PTP4A2, RABAC1, C12orf43, SNW1, IMP3, PRKACB, ATP8A2, SEC24A, TOR2A, SMARCA5, TET2, PLOD1, CSMD1, OPRM1, CCDC110, CNPY3, GIT1, APOBR, IST1, PRMT9, FBLN2,
ATP2B4, PRIM1, TELO2, CYP46A1, AP3B2, SF3A3, HGD, MDH1B, SEC31A, CTRL, FAM221A, SMU1, TEX10, KANSL2, ATP13A2, MRTFA, DCAF11, APBB3, MATK, CASP6, NR2C2, TAFAZZIN, PSME3, CSF1, RAB31,
FBXW2, ACTA1, USHBP1, C18ORF21, COX4I1, MCTP1, ZNF286A, PYCR2, EIF3F, POLR3B, RAPGEF5, CPNE6, SLC9A1, PHLPP2, SLC5A12, RBM18, OGFOD1, LRRC4C, PBRM1, CASP4, PCM1, SNN, TOP2A, ARCN1, P4HTM,
ZNF189, EID1, HECTD1, DHDDS, ST8SIA3, PRPF6, GPC1, GABPA, MBNL1, RB1CC1, RP9, DYNLT3, ZSWIM6, BBX, HDGFL3, RNF214, SPAG11B, CDIPT, UTP11, S100A10, PEX5L, CLTA, PLK4, RGS4, IL17A,
ZNF250, PRG3, GPALPP1, C19orf44, C15orf40, RAD1, GTF3C1, KCTD11, PCDHA3, CCDC25, SNTG1, FAR1, ORMDL1, PIK3C3, RHPN1, CDCA8, SNX10, ELF1, TAC3, WDR1, CAMK1G, CFAP36, CHRNB3, CACNA2D3, SLC24A3,
PFN2, SLC9A6, TRA2A, ZNF205, SFXN3, CEP250, MRTO4, ADAM17, MRPS7, MARS1, CNTN4, FKBP15, BANK1, RTCB, ENO3, CEP170, TAF1A, ARHGAP44, TYMS, TRAPPC12, PER3, OSCP1, STIP1, RPS4Y1, ARMCX5,
ZMYM2, NGRN, EIF3L, NIPA1, MAN2B2, MCM7, ZPBP, SUDS3, ACSF3, ZFTA, CANX, MST1, WDR12, PRNP, PYGL, HTT, GTF2H3, TSLP, GAS2L1, DGKB, ASB4, PRDM2, NFKB1, CLCN3, EPHB6,
CHMP1B, VSIG2, COL25A1, NUDT18, G3BP2, CCM2, TMED9, TRUB2, CHSY3, CDK13, NOD1, KLHDC8A, ZNF704, FCN1, IFT81, UBE2U, SLC25A11, PTN, SNAP47, PLPP7, PPP1R1A, BORCS5, WAC, TTC19, MAPK8IP1,
CNN2, SRR, LINGO1, DDX50, FRYL, TNFAIP2, AKT1, HYPK, KDELR2, SEMA5B, SNRNP48, ADAMTS13, CDC42EP3, MLLT11, ADCY2, CRTAC1, DNLZ, MRFAP1, POLB, MRGBP, SH3BP4, SELP, STX12, LY9, LACTB2,
GRIN2D, DDX27, SZRD1, CHST1, ESR1, SGTB, PUS7, UBE3D, HAP1, IRX3, ADH4, ANAPC5, PSMC2, NFXL1, CCT3, SH3GLB2, TLR2, PDP1, KDM5A, OSBPL5, PTPRU, ELP1, DAPK1, IL40, TMEM131L,
DENND1B, DUSP6, SULT4A1, ABCB10, WDR26, USP37, XIAP, SRP19, PNCK, EPB41L4B, HMMR, PTP4A3, ATP6V1B2, DLX6, MARCHF5, CDC7, ZNF329, IPO9, GTSF1, BRWD1, CBFB, GBE1, SSRP1, FAT3, AP2M1,
GFOD2, SCAMP5, MMP27, SLC2A6, PGAM5, DYNC2I1, CNIH2, ANGPTL3, MAN1B1, AMHR2, CIB1, FAM163B, MIEF2, PSMD4, RBSN, TFPT, MVD, TRIM44, BCL10, NOVA1, CD163, DOC2A, HEXB, ZCCHC17, PPID,
SLC10A2, SHC3, PCDHA5, ZBTB49, GSTM3, CSTF2, MCF2, RAC3, LRRTM4, PPIA, JUN, TAC1, SRXN1, PLXNA1, CTTN, RGS9, MAN2B1, TNF, MYL4, TRO, DMAC2L, THOC5, ZFYVE16, QRICH2, GDAP1L1,
RPAP3, TCF25, MARCHF6, SLC30A9, FSCN1, NSF, NUBP1, GPR17, TTC14, USP39, CAPZB, LIMS2, LPAR1, AP2A2, TMTC4, GBP3, MRPL1, GPER1, CACNA1C, ADAP1, AURKC, PGRMC1, ATP5PO, BCOR, PRDM15,
FAM13C, MAP2K4, CSDE1, NALF1, GAPDH, RPL21, PPA1, MAP6D1, CCT5, PRDM4, GOLGB1, COL11A2, BLOC1S2, MISO1, IFT74, ACTL7B, SBF1, CERS1, CLK3, SKP1, KRIT1, TSHR, CCNA2, SLC28A3, RANBP3,
TIMM9, MVK, DLGAP2, ZNF597, GOT2, CIAO2A, PLCD4, KIAA0319, ADCK1, MCM3AP, RPS11, DGKI, ADSS2, TMEM41B, ATXN10, PIP4K2A, TARDBP, PARVB, STK38, HSPA5, KIFC2, AIP, RUFY2, AFF3, GZF1,
TCEAL9, WDR91, PGS1, ROCK2, PJA2, NPLOC4, NCOA5, PGF, LSS, GULP1, LMTK3, CUEDC2, APBA1, ERBB4, KDELR1, DENR, LRR1, LAMP1, ANKRD17, PTGS1, RASD2, FZD6, NUDT16, COQ5, MYO9A,
PTPN11, SCG2, CARMIL3, GDF15, TANC2, HAS2, SUCLA2, MRPS18C, MTERF3, TRHR, FHOD3, GPRASP3, TNFRSF14, ATP6AP1, SQSTM1, RCN2, EHMT1, KCNQ5, KCNQ2, CDK18, FEZ2, L3MBTL1, GALR2, RLN3, MTREX,
MGAT4C, VPS8, FAM81B, NKAIN3, VEZF1, DDIAS, GPX3, GRK6, ZNF827, PDCD4, TMEM222, ATE1, TMEM183A, PSD, ABR, PSMB6, BCAS3, CACNB2, VSTM2B, EPHX2, RAPGEF1, ZNF226, USF1, C5orf46, FZR1,
ACP1, IDH3B, RAPSN, AZI2, RPL8, SEMA5A, GFRA4, MOSMO, TAF9, FAM120C, PPIB, SFT2D1, ZGPAT, WDR7, TSR2, TMEM179, KLHL22, TRAP1, FLRT1, ATG3, ALX3, PSMD11, USP29, ARPP21, BMPER,
CBX1, BMP10, PIGQ, HS3ST2, ACTR1A, DDX42, BRSK1, SLAMF1, MAPKBP1, SPEG, SMPD3, UCHL1, BMERB1, GPD2, NDUFA10, FIBIN, CPNE7, NMT1, ZNF622, IDI1, GRID1, SF3B1, COMMD4, OR52B2, MAPKAPK5,
TM4SF20, SYNJ1, SUPT3H, SNURF, ETF1, DDX47, KBTBD7, PACSIN1, WDR6, ELAVL2, SGO2, FAU, NCOR2, PSMD13, PHB2, PLA2G6, GABBR1, PDCD6IP, TLL2, HPF1, ZNF394, NPTX2, ROGDI, RTKN, ZNRF2,
TCP1, PAPOLB, NEIL2, NAPB, SLC39A11, SLC5A1, AFF4, TWNK, HIKESHI, BARD1, SNCAIP, SLC25A10, SP4, ERMP1, DMAC2, VMP1, TLE1, LCT, MAK, COG4, CSPP1, UVSSA, PFDN5, RPL31, SPESP1,
COASY, CNTRL, TM9SF2, ARMCX2, PMCH, FXYD4, ZC3H14, TBL3, CIBAR1, SLC22A17, SSB, IRF8, PSEN1, RPP14, LONRF3, PROM1, ADCYAP1R1, MBOAT7, TSEN34, PFKP, B4GALT6, BRWD3, SARAF, TOX3, ANK3,
RHBDL2, NDUFA12, TP53, BOD1, APOA1, PPP2CB, STK32C, CCER1, PTPRS, TAF4, UBXN2A, PGAM1, ATP5F1C, DKK3, ARL16, SH3YL1, STRN, PREPL, RESP18, TAFA4, ATXN7L3B, MAP3K9, SEM1, GNL2, CD200,
AURKAIP1, RBBP6, NME2, PRDM1, AGO2, NEUROG3, PREB, TXNRD1, ADAM9, EXOSC5, MEOX2, ARMC10, TXNDC16, ACTR3, NUDT14, TNFSF15, AGR2, CATSPERZ, NUP35, CCDC51, TTC29, MED4, UNC5A, GPR83, PIAS4,
BUB3, SPACA3, CLCF1, STX6, MEA1, TMCO1, DAAM1, STARD3NL, HAPLN2, CFAP20DC, ZNF35, COX5A, ELFN1, GNAI3, STMN1, ATP8B2, LBX1, NUDT3, PCDHB2, LRIT2, CYB5A, BUB1B, ISCU, CACYBP, ZFP91,
AFG1L, SRPK2, EDEM2, GOT1, PMM1, ALDH3A1, ANKRD61, CLK1, SLITRK3, SH3BP5L, SLC10A5, HSPE1, RPS6KA4, INSYN2A, UTP3, BDNF, NCAM2, TSC1, RBM34, KCNA5, ICAM1, DOK1, GNE, SNCA, GDF1,
CA3, CUL4A, GPX1, SLC29A3, SMAP1, SOD1, SYF2, RXFP3, MECP2, NRAP, CDH13, EXOC3L1, USP33, DDX52, CER1, SPTLC2, F8, SERINC1, SNRPD3, KCNC2, TRNT1, RAP1GDS1, PDE1A, SLC35H1, PSMD14,
FGR, GATA1, TTC3, MFSD1, NXPH1, CST6, YBEY, TMX2, ATP1B1, ZNF398, RALYL, GALNT14, CDAN1, NXF1, SCOC, ALDH1B1, CYLD, SGSM3, DONSON, ZNF354B, FEM1B, MAP1S, CHCHD4, NCAM1, KCTD6,
CNOT11, SIRT2, PRF1, RGS11, RBFOX1, ATP5MK, WDR77, PPA2, LMOD3, PPFIA3, UROS, PRPF38A, ZCCHC18, HIP1R, REEP2, FSD1, CALR, MORF4L1, RTN3, ARFGEF3, STK40, TEDDM1, ZNF449, VCP, PGM2L1,
CSPG5, IL33R, PPP2R3A, REEP1, ALDH1A3, DAXX, CARTPT, TNFRSF10A, HELT, NDNF, RBBP5, ZMYND19, AMD1, NFS1, NIN, FAM114A2, NPY2R, TUBA3E, NHP2, ZNF786, EBF2, FUT7, PAOX, ZNF513, TMEM14A,
PPAN, DNAJC14, GALNT5, CLEC10A, RHOV, DYNLL1, CDH2, CISD1, SLC35F2, CLEC1A, EAF2, KIF5A, GJB3, PTPN1, FTMT, PDPK1, PRMT2, GALR1, NRP2, DYNC1LI2, CADPS, SRSF10, NOCT, SPOCK2, GALNS,
MSL3, RNASE9, AGBL2, WDR48, SERAC1, PMS2, CASD1, HSPA9, MRPL48, NFATC2IP, SLA2, NOP14, SGSM1, BRD7, RRM2B, TRAIP, COA8, DDX1, VDAC1, GLYR1, CHAC1, NANOS1, SPARCL1, IKZF4, KIAA2013,
CCDC82, EIF3C, CST11, ZBED5, FRMD8, ARHGEF11, MESD, SYCP3, SPATS1, OR5A1, CELSR3, TUB, SART1, HPN, MZT1, VCPIP1, VIP, INKA1, OR8I2, ACTA2, BATF3, FIGN, TUBB4A, FAM216A, TSHZ2,
KHDRBS2, STRN4, ARPC3, APC, DNAJA2, ENPP5, PTPRG, ARF1, C14orf119, MTA3, BTBD16, OXT, SMARCA4, PRPF19, TMPRSS7, MRPL13, GGA3, CSPG4, CYP1A1, DBR1, VPS52, ZNF773, E2F6, SINHCAF, PSME4,
TADA3, HINT3, DNAJB5, NECAB2, OLFM2, FCGR2B, SH3BGRL3, MYO1D, BPNT2, WDR47, FBXO28, MARCHF9, LRRC47, PARG, ZDBF2, SNAPC1, PPARGC1A, AKAP1, PARN, GRB14, ZMYM6, AGGF1, DLX3, CACNA1H, BAG2,
HP1BP3, TLE5, PCDHA11, TRPM6, B4GALT3, MGST3, APEX1, MED14, FHIP2A, TIMMDC1, LIPH, BRF2, ZFYVE27, CDHR3, PMVK, MRPL21, HMBS, CALCR, FBXW11, TIPRL, EFNA4, GABRB3, DYNC1H1, RIT1, MYOT,
AHCTF1, GNB1, FTSJ3, COMMD8, IFFO2, MYO1A, RTL8C, RASAL1, SCAF11, ARHGAP28, MPP1, ATP5MJ, RAP2B, BTNL9, NDUFC2, AP1G1, GALNTL5, NAA40, NRP1, ZNF664, RIMBP2, SFXN1, DCLRE1B, CIAPIN1, LEPROT,
EXOG, KLHL32, CPD, EDIL3, TMUB2, MORF4L2, KLHL28, MORN1, CHCHD2, MTCH1, RMC1, ASB7, STX17, SET, NIPSNAP2, KRT14, FBXO11, NDC1, DCTN2, SV2A, KAT7, SLU7, XPO6, ATP5IF1, NOP58,
TRIM63, MRPS33, HNRNPAB, SNRPA1, TIMM23, PDE8B, CEACAM20, COX15, PARD6B, CDC25A, NXPH2, ACTC1, KIDINS220, TXNDC17, HERC4, NLRC3, BAIAP3, UROD, ZNRF4, ERN2, GNL3L, MRPL22, NR0B1, NAA25, LIMA1,
TBK1, C1QA, VSNL1, MMP7, PRKCB, DRAP1, ENAH, EIF3H, BTBD7, SPATA16, GNG4, ENTPD1, TECR, SYK, SCGN, GPR65, CPSF1, PPP6C, RTL3, DUSP22, TANGO2, SURF1, SLC7A7, PRDX2, SIRT7,
NLRC5, PAFAH1B1, AFG2A, TIMCC, MSMO1, JPT1, EIF4A1, SUSD5, PKDREJ, SPOCK3, PRKDC, RPL35, AHCYL1, HSD17B6, TMEM50A, NDUFS6, MRC1, SLC5A8, BAZ2A, SIX1, ZNF706, GNGT1, SDHB, SUCLG1, FGF16,
HOXA2, DYNLT2B, RASGRP3, OPALIN, ZNF280D, GFRA2, SPPL3, ETNK1, RAB3GAP1, TIPARP, RAB11FIP2, ABCF1, KANSL3, SLC29A2, NCAPG2, FHIT, PPP3R1, CAPN5, WRNIP1, RERG, KIAA1191, PCDHB12, SAMSN1, MRPS34, GBA2,
VCL, COL6A2, RELCH, SMIM5, COX7A2L, TNNI1, RPS26, RASGRP2, NOPCHAP1, AKAP10, TAF1, GSTZ1, GDI2, DOP1A, NCDN, LMNA, ISL2, ROBO1, SYP, DNAH1, TSPYL4, PQBP1, SYMPK, DECR1, GPATCH8,
LHFPL2, RPL13A, PDIA6, RIPOR1, HDLBP, PTPRO, QPCTL, TOR1AIP1, MAPK1, SOX11, CDC50A, ADNP, ZNRD2, CDKN2C, DCUN1D4, TUBB2A, B3GNT1, EIF4E2, HIRIP3, DPP8, PDGFRA, CCNL1, KLHL11, PIK3CB, UTP14C,
ZNF251, PSMB5, CD83, SLC10A4, NSMCE3, JAK2, MRPL40, SORCS1, PLEKHM3, CPVL, SNX3, ZDHHC17, CHRNA4, KLF10, ANKRD65, NPAS4, INAVA, TMEM81, SPEN, GBA1, DYNLT4, DSG4, PLXNB3, HEXD, TTLL9,
CYP4F22, ACSL3, CTH, NEUROG1, STIM2, NELFB, CAND1, RASSF4, TSC22D1, GDAP2, BIVM, HSP90AB1, DENND2B, MEOX1, TBC1D22A, DDX24, PHF6, P2RX6, CD79B, KLHDC2, STX1A, KIZ, RRAGC, DCC, TCEA2,
SPECC1L, SWI5, ACACA, SOX12, OGDH, SNRPD1, SLC35A5, ARMCX1, CBX5, ZNHIT1, PPP1R21, FBXL2, MCCC1, GANAB, CENPM, CDH7, VPS72, RORC, ADGB, BRI3BP, CDC27, PIK3R5, LRFN3, TMEM242, PPP1R14C,
ST3GAL1, ANGPTL6, MYRF, SMURF1, TCAF1, PTBP2, SPATS2L, NRL, CWH43, ERLIN1, FAM168B, GUCY2D, SUPT4H1, AGBL1, CXCL3, PTK2, PTPN14, SMARCA1, DPM1, LIN28B, BAP1, HDAC2, MMACHC, LRFN5, LRP11,
GLYAT, TMEM87A, OSTM1, MANSC1, MAGED1, GNL3, SPSB2, NR2C2AP, CLTC, PDHA1, ANKRD24, TMPRSS15, RIC8B, IPO8, SPRED1, NME4, CERS4, UBE2V1, BRAF, BNIP3L, PRDM11, ZNF726, MUC15, DNAJC10, RPS6KA2,
ANO1, SHD, STRAP, TYW2, KHDRBS3, SPAG4, FHL1, EMD, TRIQK, WWC1, CDC25B, DTD1, SLC30A10, VPS35, CHURC1, ZNF397, SAR1A, TMPRSS11A, SGCD, PITX1, DUT, USP11, CAMK2G, UBE2Q2, RNF14,
HDAC6, ZCWPW1, WNT8A, CSRNP3, NTNG2, HK1, SGIP1, LRRC3C, LCN9, STUB1, CPNE1, RASGRF1, MIS18BP1, MSANTD3, SNAPC2, RPL6, USP22, UBR3, SP8, NECAP1, STARD4, CREB3, DHX36, AKR7A2, LYST,
MORC3, CRB1, CLPP, EEF1A1, DISP2, AKAP8L, PHYHIPL, DDX41, PGK1, PCSK4, EIF3A, TTC5, PRELID1, TM2D3, UBFD1, RBM41, OR51I2, PAK1IP1, NR5A1, ZNF483, SST, FBXO22, KCNH6, STXBP6, LTAP1,
CALCRL, C1orf216, MRNIP, NUP58, ZSCAN30, PAFAH1B2, OR7C1, IQCH, SCML4, OR52I2, NCALD, CHPF2, DRD2, SMURF2, ZMYND8, C19orf38, DDX59, PCDHB4, PPP1R37, PTPN5, GPR183, ARVCF, OR10A2, CDH10, HJV,
DRD3, PHOX2B, IL27, SAMD12, NDUFA8, HMGCR, HNRNPD, DIO2, TMC1, CMA1, TMEM150A, SS18L2, SLC16A13, SMARCD3, NTNG1, STARD6, TMEM54, LRATD2, ATP6V1A, LIN7C, PIH1D1, SPRYD3, ALDOB, FANCI, ARID4A,
UBAP2, MIB1, INTS15, HTATIP2, PEX7, SETD3, BCL6B, PEMT, OR1Q1, PLA2G1B, RBM28, FLNB, LRRC24, AGBL3, TRHDE, CDH8, ARMCX3, ACOT13, CST3, UNC45B, IDUA, FAM3B, CRYBB3, UBQLN4, ITGA11,
NOL9, YWHAB, NOP56, STK25, PIGY, ATOH1, PRP4K, AK1, STAG2, IDH3G, CRELD2, DYNC2LI1, SCRN2, NDUFA5, POLG, SORD, NARS1, ATP8A1, CAPS2, MCFD2, MXD3, TNPO2, PHACTR1, OAZ1, APLP1,
AGPAT1, SERBP1, NDFIP1, DLL1, ATP6V1D, C1QB, PPIF, NEK9, NABP1, UQCRC1, DOCK11, UBR1, SEC24C, NFAT5, DDX49, NT5DC1, MC4R, CMC1, FMR1, PAQR4, CDK5RAP1, TOGARAM1, SLCO3A1, OR56A3, UTS2B,
NAP1L3, PCDHA9, SRP14, PIP4P2, PDIA5, AREL1, CCDC61, STX8, UHMK1, SACK1E, GRB10, MKNK1, DNPEP, PGAP1, PCDHA6, IL17D, VAPB, DUSP19, C19orf81, TAF11, GLOD4, RAD51, TSPAN3, BCL3, ARRDC3,
EP400, GGT7, CREBL2, ARSA, NUDCD1, UBR4, RUVBL2, CYP7A1, CXCL2, YES1, LRRC25, SLC22A24, RSPH4A, STRBP, BET1L, KLK9, PKN3, BHLHE40, ANGPTL7, TNRC6B, UGT1A6, IP6K1, JAK3, P2RX1, OR4K5,
POLR2K, CD2AP, MAPK11, CRADD, USP21, MARK1, MTAP, RNF6, ARHGEF16, EIF3G, TMED10, HSPB7, MPHOSPH9, ARRDC5, BACE1, LY6E, ATG4A, PCDH18, CSGALNACT1, PLCL1, MAGEA11, LRRC8C, TSN, PPP1R3F, LASP1,
OR8H1, APOA5, PARM1, GPR139, MAGOHB, TRRAP, IARS2, LRPAP1, DECR2, ZNF512B, AIDA, NSUN7, ADAMTS5, DRD5, ZMAT4, DNAJC13, GTF2A1L, SLC50A1, MECR, SEC23A, HAUS6, CGREF1, FGF23, QTGAL, DDX55,
DNMT3A, PIP5K1A, LRATD1, TCEA3, CD164L2, ZSCAN29, DPYS, CFAP77, COPS7A, CCIN, KEL, PRICKLE2, FZD8, CPE, NSRP1, LTN1, PSMC3, CERT1, PPL, GPAT3, CNTNAP2, NRG3, CDK5RAP3, CISH, NDFIP2,
CDA, TESMIN, DNM1L, CCT2, RMI1, TMEM192, FOXR1, EVI5, RTL5, PEX26, BMP4, PPM1A, GPR3, CLCA2, MLST8, STAMBP, CDH23, SNRPN, SLC61A1, EPHA10, VWC2, ADRB1, SLITRK4, AP3B1, FLOT2,
PRAP1, GALNT17, MED30, RRP9, SENP8, CDK15, TSGA10, PPM1E, NDUFB8, TES, ARHGAP4, SCAP, NUP210L, ADGRF5, TPMT, MAP4K2, STMN4, GON4L, GTPBP2, TMEM87B, DENND1A, FRAT1, FREM2, BTN2A2, KCNT2,
ATP6V1E1, NEFL, BBS4, USP34, FABP4, PKD1L1, ATP6V0D1, ANKRD28, MASTL, GABPB1, OR4Q3, GPRC6A, SH3PXD2B, CYTH4, GADL1, ROS1, KLHDC9, RMP64, RAB27B, ZNF585A, NDST4, RORB, NLGN1, ZWINT, HCRT,
KLHDC3, INTS3, CHID1, STAG3, PHKA2, SYT5, NDUFAF4, KLHL14, ZFP3, SPOPL, TOPORS, SLC25A26, CCT4, SLC17A6, CD34, GGNBP2, CASP2, ITGA8, TACR1, GPBP1, TMEM68, METTL8, RNF113A, DRC4, ANGPT4,
TSEN2, NDRG4, RCN1, SEMA4B, NR1H4, RNF217, IL18R1, DLG2, TRAPPC4, WDR4, EPHA4, LARS1, EMC2, MTERF2, SECISBP2, EPRS1, BPNT1, SCAMP1, TMPO, TMEM250, GHR, C18orf32, DNM2, BOLL, MSRB2,
PHKG2, NDUFAB1, C4orf46, DDOST, UNC79

Gene list: Paraflocculus
.[MP]. (Uber Anatomy Ontology, UBERON_0005351)
